ZBTB4 (zinc finger and BTB domain containing 4)
Homo sapiens, ChEA3, Enrichr query co-occurrence library

Content: the 300 genes that most often appear with the factor in gene lists submitted for enrichment analysis

Co-occurring genes (298):
NCOA3, BHLHE40, EGR1, HHAT, PXDN, ITM2C, CTDSP2, TXNIP, DPYSL2, TGFBR2, TIMP2, AHNAK, DDR2, TRAF3, BTG2, PRNP, SMIM29, PDPK1, ZFP36L1, NFIA, ZBTB20, GSN, BCL6, NFIC, JUN,
CDKN1A, ZFHX3, ATXN1, LRIG1, NFIX, KLF6, ETS1, NDRG1, EPAS1, CBX7, DLEC1, ARID5B, JUND, DDIT4, MLF2, DUSP12, POLR1G, THRA, TCF7L2, SH3PXD2A, HIVEP2, FOS, ZFP36L2, RHOB, PIK3R1,
PIK3IP1, TNS1, THBS1, NFIB, HOOK2, SMARCA2, MRTFA, KLHL24, TSC22D3, STAT3, ABCA1, HOOK1, MXD4, TIMP3, ID3, TNS3, CRIM1, CREBRF, HECA, FOSL2, CCND1, SERPINB8, RORA, PKN1, YPEL3,
CTSB, FOXP1, MEF2D, CD44, BMPR2, SMAD3, NIBAN1, ID2, TGFBR3, FOXO3, PXMP2, APP, NFAT5, SORL1, SOX4, SGK1, ATP2B4, ATP1B1, VEGFA, SPTBN1, KLF9, CHD6, IRF2BP2, PRKCSH, PBXIP1,
TSC22D1, LGALS3, ABLIM1, MFSD6, PMEPA1, BCL2, PNRC1, SMAD7, NR3C1, JADE2, MTCH1, VIM, ARRDC3, MYOF, MXI1, MYADM, GRN, TGFBI, RXRA, CCND2, SPARC, JUNB, ZEB2, BTG1, POLR2A,
ZFP36, SLC43A2, SQSTM1, MEF2C, DNPEP, C1D, ITPKB, AURKB, SCARB2, RGS2, KLF4, NRP1, IRS2, LPP, BCL9L, CIRBP, PLPPR3, ZMAT3, TNRC6B, PTP4A3, TACC1, LDLR, DUSP6, CITED2, ZMIZ1,
RIN2, MAF, MKNK2, ALCAM, CCNG2, TPP1, CPEB4, MAFB, PLPP3, MYCBP2, ANXA2, ITM2B, KDM6B, GNPDA1, EEIG1, FLNB, PINK1, TTYH3, FBXO32, SETBP1, IGFBP5, CXXC5, DHRS3, ITPR1, MBNL1,
SYNE1, RUNX1, MELTF, VAMP2, TRIM2, KIF1B, KLF13, YPEL2, ARL4C, CAMK2N1, YPEL5, KLF2, MARCKS, NCOR2, LPIN1, PDCD4, TRIM8, NOTCH1, LIMCH1, HSPB1, CAV1, TPM1, ZCCHC24, JUP, FANCA,
NUAK1, KCTD12, INSIG1, SASH1, SYNPO, PIGU, ZBTB7A, CHD3, MTSS1, SORT1, GAS6, MLLT6, MYH9, ZMYND8, GLUL, ZNFX1, MYLIP, DST, SESN1, FOXO1, PALLD, MNT, IL6ST, SATB1, MGLL,
GABARAPL1, ANK1, NFE2L1, CAVIN1, ADD3, GADD45B, CAPN2, PLEC, LGALS1, S1PR1, NAV2, CELSR1, CALCOCO1, KLF10, SULF2, MT2A, LAMC1, PRSS23, HEG1, MYLK, IQSEC1, FNDC3B, ARHGEF3, SFXN3, CCN2,
GBP2, COLEC11, ELK3, RERE, FTH1, PRKCA, FADS1, ANTXR2, ENO2, TOB1, SLC38A2, ETS2, PCDHB16, BNIP3L, GAS7, AHR, ADCY9, IGFBP4, LMNA, SIRPA, TNFAIP3, OPTN, SDC3, CLSTN1, SESN3,
MYC, CYBRD1, SLC44A2, UTRN, SLC40A1, ATF3, TINAGL1, ARRB1, NEURL1, LATS2, B2M, S100A10, IRS1, FRMD4A, SDC4, CPEB2, CELF2, NOTCH2, CBX6, ST6GAL1, CDKN1B, FGFR1, FOXN3
